# wound healing, spreading of epidermal cells (GO:0035313)

Organism: Rattus norvegicus
Source: miEAA, GO Annotations indirect mature

microRNAs (1):
rno-miR-29b-3p
